Phenotype: abnormal actomyosin contractile ring contraction
Species: Schizosaccharomyces pombe
Database: PomBase single-locus phenotype annotations
Description: A cellular process phenotype observed in the vegetative growth phase of the life cycle in which actomyosin contractile ring contraction is abnormal. Contractile ring contraction is the part of cytokinesis in which the actomyosin contractile ring constricts.
Identifier: FYPO:0001364
Synonyms: abnormal actomyosin contractile ring constriction; abnormal actomyosin contractile ring contraction during vegetative growth; abnormal contractile ring contraction; abnormal cytokinetic contractile ring contraction; abnormal mitotic actomyosin contractile ring contraction; abnormal mitotic contractile ring contraction
Parent terms: is a abnormal cytokinesis during vegetative growth
Child terms with annotated genes: decreased rate of actomyosin contractile ring contraction (23); actomyosin contractile ring contraction uncoupled from septum assembly (2); abolished actomyosin contractile ring contraction (6); premature actomyosin contractile ring contraction (4); delayed onset of actomyosin contractile ring contraction (18); increased duration of actomyosin contractile ring contraction (6); incomplete actomyosin contractile ring contraction (3); increased rate of actomyosin contractile ring contraction (5); asymmetric actomyosin contractile ring contraction (3)

Genes whose perturbation gives this phenotype (5):
- ain1 (alpha-actinin): ain1-R216E (amino_acid_mutation, Overexpression, microscopy) PMID:27075176
- mid1 (anillin-related medial ring protein Mid1): mid1-366 (amino_acid_mutation, Not assayed or wild type, microscopy) PMID:33496728; mid1delta (deletion, microscopy) PMID:22918943
- sid1 (PAK-like GC kinase Sid1): sid1-239 (amino_acid_mutation, Not assayed or wild type, microscopy) PMID:15265986
- sid2 (serine/threonine protein kinase (NDR family) Sid2): sid2-250 (amino_acid_mutation, Not assayed or wild type, microscopy) PMID:15265986
- trs120 (TRAPP complex subunit Trs120): trs120delta (deletion, microscopy) PMID:27082518

Further genes annotated to more specific terms (41):
amo1, mto1, art1, wsp1, for3, rga7, cdc15, aip1, sec3, cdc12, imp2, chs2, arp3, myo1, adf1, blt1, cdc7, shk1, myo2, scd1, rng2, naa25, act1, bgs4, clp1,
pkd2, sds23, cdc8, gef1, pxl1, rlc1, cyk3, myp2, myo52, bgs1, ppb1, sbg1, acp2, mob1, nak1, gef2
